# DNA repair-dependent chromatin remodeling

Organism: Homo sapiens
Source: Harmonizome dataset GO Biological Process Annotations 2023
Set type: biological process
Association: gene-biological process associations from curated gene annotations
Measurement: association by literature curation

Genes (17):
- HDGFL2 (HDGF like 2)
- RNF8 (ring finger protein 8)
- RNF168 (ring finger protein 168)
- APLF (aprataxin and PNKP like factor)
- HPF1 (histone PARylation factor 1)
- USP3 (ubiquitin specific peptidase 3)
- BABAM1 (BRISC and BRCA1 A complex member 1)
- PARP2 (poly(ADP-ribose) polymerase 2)
- KAT5 (lysine acetyltransferase 5)
- PHF1 (PHD finger protein 1)
- SIRT7 (sirtuin 7)
- DEPDC1B (DEP domain containing 1B)
- DTX3L (deltex E3 ubiquitin ligase 3L)
- TRIP12 (thyroid hormone receptor interactor 12)
- KDM1A (lysine demethylase 1A)
- UBR5 (ubiquitin protein ligase E3 component n-recognin 5)
- ASF1A (anti-silencing function 1A histone chaperone)

Link: http://amigo.geneontology.org/amigo/term/GO_0140861
